Organism: Danio rerio
Source: Gene Ontology annotations
Aspect: molecular function
Evidence codes: IBA biological aspect of ancestor; IEA electronic annotation

Genes annotated directly (2):
- ganaba (glucosidase II alpha subunit a): enables, IEA
- ganabb (glucosidase II alpha subunit b): enables, IBA; IEA

GO term: glucan 1,3-alpha-glucosidase activity
Catalysis of the hydrolysis of terminal (1->3)-alpha-D-glucosidic links in 1,3-alpha-D-glucans.
Identifier: GO:0033919
Parent terms: is a alpha-glucosidase activity
